# altered Reelin signaling pathway

Organism: Rattus norvegicus
Source: Rat Genome Database Pathway Ontology annotations
Evidence codes: ISO sequence orthology; ISS sequence or structural similarity; TAS traceable author statement

Genes annotated directly (11):
- Dab1 (DAB adaptor protein 1): TAS PMID:12670697
- Fyn (FYN proto-oncogene, Src family tyrosine kinase): ISO PMID:12778121
- Itga3 (integrin subunit alpha 3): ISO PMID:15583703
- Itgb1 (integrin subunit beta 1): ISO PMID:15583703
- Lrp8 (LDL receptor related protein 8): ISO PMID:19846452
- Pafah1b1 (platelet-activating factor acetylhydrolase 1b, regulatory subunit 1): ISO PMID:17330141
- Pafah1b2 (platelet-activating factor acetylhydrolase 1b, catalytic subunit 2): ISO PMID:17330141
- Pafah1b3 (platelet-activating factor acetylhydrolase 1b, catalytic subunit 3): ISO PMID:17330141
- Reln (reelin): TAS PMID:12670697
- Src (SRC proto-oncogene, non-receptor tyrosine kinase): ISO PMID:18237558
- Vldlr (very low density lipoprotein receptor): ISS PMID:12764038

Identifier: PW:0000390
Parent terms: is a Reelin signaling pathway; is a altered signaling pathway pertinent to the brain and nervous system; is a altered glycoprotein signaling pathway
